Gene list: NEURITIC PLAQUE
Species: Homo sapiens
Database: Enrichr library GWAS Catalog 2025
Set type: genes mapped to variants associated with a trait
Resource: https://www.ebi.ac.uk/gwas

Genes (34):
ZDHHC21, DDX18, ARHGEF2, KCNE3, AIFM3, OSBPL6, FAM135B, HNF1B, CER1, MCTP1, ABCG1, ACSM2B, LIPT2, MAT2B, APOE, DPP10, GALNT7, SMARCA2, SYTL3, PXDNL, FREM1, DLGAP2, SLCO3A1, CSMD1, CMIP,
NECTIN2, CLSTN2, TMEM132C, STXBP6, NOVA1, SV2B, PLCB1, GON4L, COX7A1
